# Craniofacial dysostosis type 1

Organism: Homo sapiens
Source: DisGeNET, all sources
Class: Disease or Syndrome

Score 0.3 or more (3):
FGFR2 FGFR1 ERF

Score 0.1 to 0.3 (2):
- FGFR3 (fibroblast growth factor receptor 3)
- TCOF1 (treacle ribosome biogenesis factor 1)

Score below 0.1, mostly text-mined (10):
- NUBP2 (NUBP iron-sulfur cluster assembly factor 2, cytosolic)
- BGN (biglycan)
- FGF2 (fibroblast growth factor 2)
- GPC3 (glypican 3)
- IK (IK cytokine)
- NPPC (natriuretic peptide C)
- TK1 (thymidine kinase 1)
- TK2 (thymidine kinase 2)
- TKTL1 (transketolase like 1)
- DYRK3 (dual specificity tyrosine phosphorylation regulated kinase 3)

UMLS: C2931196
